GO term: mating
Species: Bos taurus
Database: Gene Ontology annotations
Description: The pairwise union of individuals for the purpose of sexual reproduction, ultimately resulting in the formation of zygotes.
Identifier: GO:0007618
Parent terms: is a multi-organism reproductive process; part of sexual reproduction
Aspect: biological process
Evidence codes: IEA electronic annotation

Genes annotated directly (1):
- IQUB (IQ motif and ubiquitin domain containing): involved in, IEA
